# loose mitotic furrow early emb WBPhenotype:0001131

Organism: Caenorhabditis elegans
Source: WormEnrichr library RNAi Phenotypes WormBase 2018
Set type: genes associated with a phenotype

Genes (10):
dao-5, klp-18, mbk-2, mfap-1, rga-3, rga-4, rsa-1, spd-5, taf-5, tbg-1
